Organism: Homo sapiens
Source: Enrichr library PFOCR Pathways 2023
Set type: genes read from a pathway figure of a published paper
Resource: https://pfocr.wikipathways.org/

Genes (59):
- ACACB (acetyl-CoA carboxylase beta)
- ADRB2 (adrenoceptor beta 2)
- AGTR1 (angiotensin II receptor type 1)
- AREG (amphiregulin)
- AVPR2 (arginine vasopressin receptor 2)
- BDNF (brain derived neurotrophic factor)
- BMP4 (bone morphogenetic protein 4)
- BMPR1B (bone morphogenetic protein receptor type 1B)
- CALCR (calcitonin receptor)
- CCL14 (C-C motif chemokine ligand 14)
- CCL21 (C-C motif chemokine ligand 21)
- CCL21A
- CCL21B
- CCL21D
- CCL28 (C-C motif chemokine ligand 28)
- CMA1 (chymase 1)
- CTSG (cathepsin G)
- CXCL12 (C-X-C motif chemokine ligand 12)
- CXCL14 (C-X-C motif chemokine ligand 14)
- EDNRB (endothelin receptor type B)
- EGF (epidermal growth factor)
- FGF1 (fibroblast growth factor 1)
- FGF2 (fibroblast growth factor 2)
- FGF7 (fibroblast growth factor 7)
- FGFR3 (fibroblast growth factor receptor 3)
- GHR (growth hormone receptor)
- GM10591
- GM13304
- HGF (hepatocyte growth factor)
- IGF1 (insulin like growth factor 1)
- IGF2 (insulin like growth factor 2)
- IL20 (interleukin 20)
- KIT (KIT proto-oncogene, receptor tyrosine kinase)
- LEP (leptin)
- LEPR (leptin receptor)
- LIFR (LIF receptor subunit alpha)
- MME (membrane metalloendopeptidase)
- MYLK (myosin light chain kinase)
- NGFR (nerve growth factor receptor)
- NR3C1 (nuclear receptor subfamily 3 group C member 1)
- NRG1 (neuregulin 1)
- OXTR (oxytocin receptor)
- PDGFD (platelet derived growth factor D)
- PDGFRA (platelet derived growth factor receptor alpha)
- PRLR (prolactin receptor)
- PTGDR (prostaglandin D2 receptor)
- PTGER3 (prostaglandin E receptor 3)
- RASGRP1 (RAS guanyl releasing protein 1)
- S1PR1 (sphingosine-1-phosphate receptor 1)
- SEMA3A (semaphorin 3A)
- SEMA3D (semaphorin 3D)
- SEMA3E (semaphorin 3E)
- SEMA3G (semaphorin 3G)
- SLIT2 (slit guidance ligand 2)
- TACR1 (tachykinin receptor 1)
- TGFBR2 (transforming growth factor beta receptor 2)
- THRB (thyroid hormone receptor beta)
- TSLP (thymic stromal lymphopoietin)
- VAV3 (vav guanine nucleotide exchange factor 3)

Gene set: PMC6861325 F4
Study: PMC6861325
